Transcription factor: MEF2A (myocyte enhancer factor 2A)
Species: Homo sapiens
Database: ChEA3 tissue library, innate immunity
Content: genes co-expressed with the factor in samples of this tissue

Co-expressed genes (300):
BRPF1, DAGLA, GCLC, LIMS1, SLC36A1, SLC23A2, FAM78A, PCYT1A, KCNAB2, MBP, LASP1, CYFIP1, RP11-177C12.1, ZNF646, HAVCR2, EFCAB14, AHRR, PLEKHO2, RREB1, MAP3K2, XYLT1, RAP1A, SLC17A5, TM6SF1, UNC5B,
MRAS, PACSIN2, TLN1, HMGXB3, RCBTB2, LACC1, USP4, SH3TC1, ZYX, NRROS, SFXN3, SETD3, MYO1E, DNASE1L1, LIMK1, MYO9B, SGK1, SH2B3, SH3BGRL, C15orf62, ZXDC, ANKH, ST3GAL5, INPPL1, MYH9,
ZDHHC5, LHFPL2, CYP1B1, CAB39, PLEC, TGOLN2, TIPE3, HPCAL1, FAM20C, TMEM87B, SLC7A8, EEPD1, SLC37A2, DOCK10, KIAA0930, RAB5C, CALHM2, PHAF1, TPP1, CERS2, M6PR, CLN8, TMED5, TNS1, MACROH2A1,
PI4K2A, TMEM127, SSH1, UAP1L1, PECAM1, RXRA, TGFB1, RB1, WASHC5, LPCAT2, ADAP2, GRAMD4, ADO, ULK3, MKNK1, SCAMP2, TPD52L2, PLCB2, ITGB2, LPAR6, RAPGEF1, DOCK2, ANXA11, GPRIN3, ARHGAP26,
SYNJ1, MYO1F, TMEM164, TATDN2, TEX261, IL17RA, VAMP7, RAB7B, CD84, CCR1, WASF2, CASS4, WDR1, EFR3A, NAB2, TREML1, DGKH, ACVR1, PHOSPHO1, PPARGC1B, PPM1M, TUT7, PGM2, EMP1, PIK3R5,
PPP2R5A, DUSP7, DAB2, EVI2B, CEBPA, SMAD6, MAN2B1, MAFB, MITF, DENND4B, CHST11, SEC24D, NCKAP1L, RPS6KA3, GAS7, PSD4, LDHAL6B, KLHL2, TMC6, FAM91A1, CSGALNACT2, CD276, BAHD1, PLEKHA2, RNF111,
MBD4, CD180, AP1B1, SLC12A6, ASAP1, MERTK, ATP6V0A1, OGG1, GNPDA1, ITM2B, KLF13, SLC10A3, TBC1D9B, EXOC3, TGFBRAP1, ITGA5, MFSD1, STK38L, PTPRE, SLC25A24, ATP11A, EMILIN2, ADCY7, WDR37, AHNAK,
KCNK13, ADORA3, RP5-903E17.2, PI4KA, FPR3, CSF1R, SEPSECS, FAM120A, RANBP2, FRMD4B, ATP1A1, WDR81, STK10, E2F4, SLC6A6, NEK6, RCC2, DNMT1, PURB, RASA1, SH3BP2, SKAP2, ST3GAL6, RNF6, DUSP6,
CREB3L2, RP11-65B7.2, ASAH1, FBXO28, ST6GALNAC6, HSD3BP5, SNAI3, RNF166, AC006116.13, ADGRE4P, TRAPPC14, CD164, ARHGEF40, NPL, SPG21, ZBTB7B, AC021106.1, ATP6V1B2, RNFT1, MSN, DNM2, CD53, CAMK1, FMNL3, ITGAM,
SP1, EGR2, FAT2, C6orf120, PLPBP, LMTK1, EVI2A, OXA1L, SNX1, MFSD6, IL6R, THBD, PLA2G15, STAC2, DAZAP2, MFN2, PSME4, ARRB2, FERMT3, ABHD2, MIEF1, ANXA9, PPARG, PPIP5K1, BMP2K,
TRAPPC8, LRRFIP1, UBE2Q2, CBFB, LRRC28, LIMS4, C5AR1, ARHGAP31, AHCYL1, ZNF597, GIT2, APBB1IP, RPS6KA1, CD9, ARHGAP18, TRAPPC10, CTD-2228K2.1, SNX12, MPP1, ARF6, CD109, SH3BP1, EEIG2, STAT6, SIRPA,
ZBTB34, HTR2B, ABR, WDR26, GRB2, MLXIPL, PLBD2, RPS6KA2, P2RY11, DIAPH1, AP3D1, DOCK5, CD68, ZSWIM6, CYRIB, TLE3, VPS26C, TFE3, ARRB1, RGCC, RP11-297K7.1, RP11-46I1.2, C3orf62, ZFP36L2, KCTD5
